# Rhinovirus A P2-C polypeptide

Organism: Homo sapiens
Source: Enrichr library Virus-Host PPI P-HIPSTer 2020
Set type: human proteins that interact, or are predicted to interact, with a virus or viral protein
Resource: http://phipster.org/

Genes (67):
- AFG2B (AAA ATPase AFG2B)
- ANK1 (ankyrin 1)
- ANK2 (ankyrin 2)
- ANK3 (ankyrin 3)
- ANKEF1 (ankyrin repeat and EF-hand domain containing 1)
- ANKK1 (ankyrin repeat and kinase domain containing 1)
- ANKRD17 (ankyrin repeat domain 17)
- ANKRD19P (ankyrin repeat domain 19, pseudogene)
- ANKRD20A1 (ankyrin repeat domain 20 family member A1)
- ANKRD20A4P (ankyrin repeat domain 20 family member A4, pseudogene)
- ANKRD42 (ankyrin repeat domain 42)
- ANKRD44 (ankyrin repeat domain 44)
- ANKRD52 (ankyrin repeat domain 52)
- ANKRD62 (ankyrin repeat domain 62)
- ASB3 (ankyrin repeat and SOCS box containing 3)
- ASB4 (ankyrin repeat and SOCS box containing 4)
- ASB5 (ankyrin repeat and SOCS box containing 5)
- ATAD3A (ATPase family AAA domain containing 3A)
- ATM (ATM serine/threonine kinase)
- BCS1L (BCS1 ubiquinol-cytochrome c reductase complex chaperone)
- BRCA1 (BRCA1 DNA repair associated)
- CLPB (ClpB family mitochondrial disaggregase)
- DNAH12 (dynein axonemal heavy chain 12)
- ESPN (espin)
- FANK1 (fibronectin type III and ankyrin repeat domains 1)
- FIGNL1 (fidgetin like 1)
- FN1 (fibronectin 1)
- GRB2 (growth factor receptor bound protein 2)
- ILK (integrin linked kinase)
- KATNAL2 (katanin catalytic subunit A1 like 2)
- KIDINS220 (kinase D interacting substrate 220)
- MCM7 (minichromosome maintenance complex component 7)
- MIB1 (MIB E3 ubiquitin protein ligase 1)
- NFKB1 (nuclear factor kappa B subunit 1)
- NOTCH3 (notch receptor 3)
- NOTCH4 (notch receptor 4)
- OSBPL1A (oxysterol binding protein like 1A)
- PKM (pyruvate kinase M1/2)
- POTEB2 (POTE ankyrin domain family member B2)
- POTEC (POTE ankyrin domain family member C)
- POTED (POTE ankyrin domain family member D)
- POTEG (POTE ankyrin domain family member G)
- POTEH (POTE ankyrin domain family member H)
- POTEM (POTE ankyrin domain family member M)
- PPP1R12B (protein phosphatase 1 regulatory subunit 12B)
- PSMC1 (proteasome 26S subunit, ATPase 1)
- PSMC2 (proteasome 26S subunit, ATPase 2)
- PSMC4 (proteasome 26S subunit, ATPase 4)
- PSMC6 (proteasome 26S subunit, ATPase 6)
- PSMD10 (proteasome 26S subunit, non-ATPase 10)
- RAD23B (RAD23 nucleotide excision repair protein B)
- RIPK4 (receptor interacting serine/threonine kinase 4)
- SRC (SRC proto-oncogene, non-receptor tyrosine kinase)
- STAT1 (signal transducer and activator of transcription 1)
- STAT3 (signal transducer and activator of transcription 3)
- SUMO2 (small ubiquitin like modifier 2)
- TANC2 (tetratricopeptide repeat, ankyrin repeat and coiled-coil containing 2)
- TAP2 (transporter 2, ATP binding cassette subfamily B member)
- TERF1 (telomeric repeat binding factor 1)
- TERF2 (telomeric repeat binding factor 2)
- TK1 (thymidine kinase 1)
- TNKS2 (tankyrase 2)
- TRPA1 (transient receptor potential cation channel subfamily A member 1)
- UBC (ubiquitin C)
- VCP (valosin containing protein)
- VHL (von Hippel-Lindau tumor suppressor)
- YME1L1 (YME1 like 1 ATPase)
